Set: HP_RESPIRATORY_DISTRESS
Species: Homo sapiens
Database: MSigDB 2026.2.Hs, Human Phenotype Ontology
Description: Respiratory distress. Respiratory distress is objectively observable as the physical or emotional consequences from the experience of dyspnea. The physical presentation of respiratory distress is generally referred to as labored breathing, while the sensation of respiratory distress is called shortness of breath or dyspnea. []
Exact source: HP:0002098

Members (248):
IFT52, EOMES, KAT6A, BAP1, TFAM, FGFR3, ATP1A2, SLC2A1, BOLA3, EMILIN1, SFTPC, ABCA3, SDHA, DPM1, SLC22A5, GATA6, RUNX2, COL13A1, RELN, DST, MMAA, MGAT2, MT-ND2, KRT16, RRM2B,
FGFR2, LMNA, GALC, SURF1, TBC1D24, DYNC2LI1, DMRT2, ALK, NEMF, MT-ND3, MMAB, USP9X, MT-ATP8, TACO1, IFNG, HACE1, MT-TN, LGI4, SSR4, PMM2, WDR45B, BMPER, SDCCAG8, ATP5PO, GNAI3,
EDN1, ATP6V1B2, GBA1, COX7B, NEB, SCN2A, OTULIN, ATP5F1A, POMT1, FGF4, MTR, MT-TW, RHOBTB2, ETFB, MT-TK, KLHL7, IL6ST, LAMB2, LDB3, LONP1, ADNP, ENPP1, UBA1, KRT17, MMUT,
MTM1, COLQ, SETBP1, CHRNE, LYRM4, COQ7, KRT6A, PURA, ORC4, MT-TL1, MT-TV, PPFIA3, PHOX2B, IL1RN, JKAMP, NGLY1, RNF13, ALMS1, SCO1, FASTKD2, NDUFB11, ATPAF2, LMO1, RNU5B-1, MT-TE,
ORC1, FBP1, ABCC6, DNAJC21, TSC2, ALG12, GOSR2, KLHL40, BTD, LAMA3, OTX2, MYCN, KCNA1, MYBPC3, SBDS, SLC2A10, COL2A1, ACTA1, CLPB, TRAK1, CLCNKB, CDC45, LIFR, PRKAG2, MT-TL2,
LSM7, ADAMTS13, SCN4A, DHX16, NAGS, FOXF1, AIFM1, IFIH1, TRMU, SCO2, RPS28, MYT1L, TRPV6, DPM2, ETFA, LAMB3, ZIC3, EDA, IFT81, STAT5B, COX6B1, SFTPB, MPC1, IDH1, SRP54,
PLCB4, MPV17, KLHL41, SIK1, SLC12A3, RAP1GDS1, EFTUD2, SNRPN, FOXP3, ETFDH, DONSON, DMPK, REEP1, GAA, CDC6, MT-ND5, CREBBP, DNM1L, LAMC2, MMACHC, KRT6B, SLC35A1, AK2, ADCY6, MEGF10,
ERF, ACADS, SCYL2, HMGCR, SUCLG1, ERGIC1, EP300, PSKH1, ATP5F1D, SLC1A3, ATP1A3, PPP1R21, NUP214, CSF2RB, XPNPEP2, UBE3B, MT-ND6, ITGA3, RPS26, SPOUT1, TRIP11, CHAT, NDE1, KATNB1, KDM6B,
HLCS, CDT1, LIN28B, ZFPM2, MT-ATP6, FAM20C, ACADVL, LRP12, SERPING1, TUBB4A, STT3B, SLC52A3, COL25A1, MOGS, MT-ND1, SLC25A3, TP73, COX15, NDUFA8, EPHB4, MT-TS1, PSAP, CSF2RA, FGFR1, B3GALT6,
COX10, DNAAF3, PRRX1, SLC31A1, ATP5F1E, GMNN, ASAH1, CNTNAP1, MT-ND4, NKX2-1, VPS33A, TPI1, MAPT, TSC1, SOX9, LMOD3, YARS2, ATP5MK, PUF60, CACNA1A, SERPINH1, ORC6, HCCS
